# SMARCB1 (SWI/SNF related BAF chromatin remodeling complex subunit B1)

Organism: Homo sapiens
Source: ChIP-Atlas target genes
Method: ChIP-seq peaks within 1 kb of the transcription start site, averaged over public experiments; at most 1,000 genes are listed

Genes ranked by mean peak score (1000):
RBBP8NL RAB11A NDUFS7 METTL26 BCAS1 GRHL2 LTA4H FAM117B ALDH3B2 MTRNR2L8 SMARCD2 POLG BCAR3 FBXO31 CEP15 KNL1 MTRNR2L2 HSPA6 ZMYND8 IQSEC3 ZNF839 MACROD1 PRMT5 SMARCC2 ELF1
WBP4 SACM1L DCT B4GAT1 CMTR2 TIA1 CFAP418 TET3 ARHGAP28 CFAP45 POLR3E LUC7L2 FMC1-LUC7L2 FMC1 H4C8 CDS1 PARP2 SLC44A2 ILF2 PLEKHG2 CTNNA1 GSTA4 TWF2 DPP9 CDC42SE1
MED16 UPK3BL1 KAT6A TMPRSS13 C14orf93 ZNF341 ALOXE3 POLR1B NCOA7 NFKBIZ LASP1 TMEM259 UPK3BL2 ERP27 TBX2 TFDP1 CCDC107 BFSP1 S100A16 ZNF217 RASEF GREB1 RGS3 PPP6R3 TRIQK
ANXA9 ERCC1 S100A2 EPS8 SHF LIMA1 SNAP25 UFSP1 SCRT2 MARCHF4 CD58 TMEM248 PCDH1 MYNN CPLX2 LATS1 NHERF2 TMTC2 CIB3 CST6 PPEF1 PPM1D KRT80 PLCL1 RPS29
TRIM37 NFAT5 ECH1 IQSEC1 ADGRF4 DNPEP TPD52L1 PALM3 GSN USP32 RABGAP1 TJP2 UNC13D TRIB1 IGSF9 ATP6V0A4 TUFT1 HEBP2 HTR5A ANG PIK3C2G MAPK10 LAD1 LRRC37A3 PDE4DIP
ADARB1 CYB561 DNAJC6 C12orf57 PRSS22 LMCD1 ACP3 TFAP2C NBPF1 PCGF5 S100A8 XYLB RGL2 EFS SMPD3 SMAGP FKBP4 CABLES2 IFRD1 RNASE4 BATF RNF223 NRXN3 LYRM1 TMEM170A
PPFIBP2 COMT FLOT1 KCNH6 PRR15L RHBDF1 CDC42EP4 CALB1 PRRT1B RNFT1 HEXIM1 MAFF DNAJB4 OVOL2 PA2G4 RGS9 UPK3B PROM2 LSMEM1 YJU2B UPK2 SGMS2 SH3GL3 ATP8B1 SRI
MRPS2 PIERCE1 SEMA3C TEAD3 H2BC21 H2AC20 AKAP9 STX16 NDRG1 ERBB3 SLC25A24 HNRNPH1 POLDIP3 FBXL18 EHF PARD6B NPAS4 PSMD6 BARHL1 MARCHF11 WDR74 SIRT4 CHGB UNKL EPN3
NBN MBNL2 TUBD1 RPS6KB1 MATCAP2 CHRNB2 APPBP2 CHPT1 TLE3 LRIG2 H2AC19 H2AC18 KRTAP3-1 DNAH3 SAP30 AKAP1 SCG2 ANLN BCAS3 NR2F2 LARP1 H2AC21 HMGN4 LDAF1 H2BC11
H2AC11 ASNS CLIC1 TAF7 SLC7A2 EIF2B5 SALL4 PFDN4 VWC2L SLC61A1 HIPK1 MPHOSPH10 MCEE ARFGEF2 RBM47 RFFL TNFRSF13C STAT3 NOLC1 PIK3C2B EEA1 LRP10 BTN3A2 KRT8 CHRM4
CELF6 SLC39A1 RBL2 CRYBG2 ATXN7 BRIP1 BTG1 PPP2R5C EEF1A1 PDXDC1 H3C15 H3C14 LSM14A KCNK12 KCNS2 SACK1A CSK YAP1 PPARD RNF19A MYL12B METTL2A ADGRG1 PDZK1 ZNF433
UNC80 PPM1E BSN MT2A IKBKG NAB2 ANKRD36C CCDC92B SYP PLEKHF2 TMEM254 ANKRD36 RGPD6 RGPD5 ANKRD34C RPN2 H4C15 H4C14 AHCYL1 MICALL2 POU5F1 LRATD2 RNF224 CCDC12 POLR3B
POLR2J3 NCOA3 RILP EIF1 MACC1 TTK DCAKD RILPL1 MTF2 SPATA2 URB1 TFF1 CHD1L DDX59 SCAMP4 ADAT3 KCNT1 USP54 AP5B1 MYZAP GCOM1 CCDC120 ITGB2 PKN3 GPR37
ANKRD22 KIFBP IFT57 MIOS MALL DAAM1 TPTE ABCA5 FAM110A PERCC1 SMAD3 OVOL1 ARAP2 H1-2 SPPL2A BMP7 DPY19L4 CASKIN2 CPNE4 PIP4P2 AMZ1 CATSPER3 DLG3 ATP1A1 IBA57
FBXO27 ZC3H10 H2BC5 RABEP2 IVNS1ABP TBK1 GRHL1 PHTF1 RMDN1 PALM2AKAP2 INPP4B RBM19 HEATR6 CHI3L2 GTSF1L DNMBP OR1F1 PTPRM HRH3 GPR158 TSEN54 BNIPL CRH UGT2B15 SCARB1
RIMS1 XKR7 VGLL4 PLPP2 CYBC1 SLC25A28 STRADA H4C11 ZNF346 TRAPPC3 NFE2L2 ITGB4 BEST3 SYTL2 EID2 TMEM9 NUAK1 RAB37 KCTD14 GMFB EBAG9 ADAM15 FMN1 ZHX3 MROH8
MDM4 NUF2 RTEL1 PRMT2IP SPATA12 NADK ENOSF1 ACER1 IKZF2 KCTD11 GBA1 CASP7 NEDD4 ATOSA RIPOR1 RASA3 NR4A1 PAN2 STK40 RGPD2 RGPD1 SLX1B SLX1A BOLA2B BOLA2
TRIM45 SYTL5 SLC16A3 FAM217B PPP1R3D OXR1 ENTPD5 EMP3 BBOF1 POGLUT3 ZFP62 CEP126 CPLX1 TTC3 PIGP SMARCB1 TMOD3 THEM4 PAXBP1 GOLGA7B TARS3 RNF13 NOTCH2NLA FAM227B DTWD1
C5AR2 ARL6IP1 ARLN MAFA SYBU SLITRK6 NUDT4 MTSS2 HPCAL1 UAP1 PPDPF ZNF692 DOP1B PEX39 RPAP3 THOC7 CHD3 PEX5L KANSL1 SUN1 SLC4A7 VDAC1 CMAS C1QTNF6 SLC25A45
TFAP2A PLA2G4B SPECC1 H4C12 ATAD2 S100A13 SSBP2 SPTSSB RND2 GSTP1 P4HTM HRH1 LYSMD2 NUDT8 ABCB10 TRIOBP GUCA2A H2BC4 H2AC6 DLG2 UBALD1 RUVBL1 RBBP5 RGL1 RC3H1
IGSF3 HNRNPF CLCN3 GRAMD2B ARID2 LGALS8 FAM86B2 NRSN1 LIMCH1 KIFC2 ZFTRAF1 CAP2 FBXO4 YIF1A KEAP1 SEZ6L2 ASPHD1 ARHGAP32 PSORS1C1 PAM HDAC7 ERLN ZNF76 SULT1A4 SULT1A3
ZNG1E TMEM65 GPR78 PHLDA3 DST OSBPL1A KIAA0319 HPCA GRIA2 KIFC3 RASL11A NOTCH2NLB AURKA CSTF1 RALBP1 FKBP9 CLTC KLHL12 H4C3 CSRNP2 PTBP3 ELAVL2 FGD3 PFKM MAN2C1
RABIF NREP CDK18 USP3 CYB5R4 MAPK1IP1L LMNA KPNA4 ID1 CNKSR3 CAPN2 RELT AFF4 ZBTB38 OSMR VIM GLRX2 SEPTIN9 DECR1 B3GALT4 SRSF7 STAT6 GABPB2 HMGB2 THEM6
ZNF33A CACNG2 SLC1A5 MAD2L1BP DMXL2 H4C2 BCAS4 PALS1 CEP112 TMEM256 SAXO2 EFL1 PRSS23 PDCD6IP CCN5 AP3B2 PKP2 ZNF706 CAMTA1 PRSS27 GRAMD1C GDAP1 DENND2C SLC45A3 EEFSEC
CENPP SPATS2 PRKAB2 TNFRSF12A CSRNP1 ACBD6 VIPR1 CEP120 ARSG DAB1 ZNF823 PRUNE2 NOTCH2 TUBGCP3 CAMSAP2 ERN1 TMEM54 DPP8 DCXR SLC9A8 LOC389831 HK1 DSTN MINK1 PUS10
PPIL2 PPIF TREX1 PDCD2 ACVR1 RASAL2 UEVLD SNX16 PRKAR1A LOC101928841 CRYBG3 ANKRD36B BOLA2-SMG1P6 NPPB RTN4 RDH14 TGM1 GTPBP2 HECTD1 GPR87 ATAT1 ITGB3BP EFCAB7 PHACTR4 KYAT1
TRA2B LAP3 MOV10 HIP1 CIBAR1 XXYLT1 NUDT4B TRPM4 SVOP AP4E1 MAP3K2 NOTCH2NLC SSNA1 ANAPC2 RPL6 MAP2K5 IFT74 ADIPOQ RAB3A SIAH2 SETD5 INTS2 LRP6 PLCG1 MICOS10-NBL1
MICOS10 DENND1B FANCC TMPRSS4 MTMR1 DRAM1 S100A4 PDE4C CCDC71L SERPINB8 SIKE1 CSNK1D SPATA1 GNG5 PTPN9 NECTIN4 EIF4E OMA1 ZFYVE9 MPPE1 H1-4 MAP3K7CL TMPRSS11F FUT1 FNIP2
ATL1 ETS1 GPN3 FAM216A PGBD5 FA2H CTXN2 TLE1 SEC31A RAD23B PLEKHG1 FRA10AC1 AHCYL2 GKAP1 TBC1D16 PTPRN PROS1 H2BC12 H2AC12 GPR6 VPS13B PDP1 ADGRG6 SPIRE2 TUBA1B
TFDP2 VAPB PALLD MCCC1 COG2 LRP2BP LOC100289561 ZNG1C ANKRD37 NR2C1 ZFP1 CLCC1 TUT1 GLDN EEF2K MINDY4B CYP24A1 GCLM KMT5B ADAMTSL5 MANEAL NDUFS6 POFUT4 BCL3 NFATC4
ZNF609 NCOA4 TCAF2 RC3H2 CREG2 KBTBD8 SLC66A3 C16orf95 RPS6KL1 IL6R CHD1 TMBIM4 TBL1X ZC3H14 SLC36A4 TBC1D1 FGF1 EIF2AK2 ANXA6 MSL2 SMIM10L1 PRH1-TAS2R14 RASAL1 ALDH5A1 TJP1
TACC2 HELZ WIPI1 TEX10 LTBR AHCY ZNF444 MRAS TAGLN2 PLK3 KCTD3 ISG20 HPS3 BMERB1 MAP7D1 ZNF653 NFYC CCNC VEPH1 DUSP3 TARBP1 NTAQ1 PLEKHG4 NAE1 CDR2L
TRIM56 SLC3A2 ZBTB20 ALDOA ZNF219 TSPAN14 FASTKD4 PCYOX1 ZNF860 TBC1D22A OSBPL10 SESN1 PTPN4 MYO5A PHLDB1 KIF14 HINT1 SLC24A1 INTS14 TTL PERP ALKBH7 HOPX EPC1 THAP12
GVQW3 NUP54 TMEM18 DNAJC25-GNG10 DNAJC25 H4C1 GTF2IRD2B COQ8B CFDP1 BRMS1L SARAF MACIR STAT1 ANKRD40 GBE1 FAM3C DOK7 ALDH4A1 TRIP4 MET APBB1IP PDE4D CYP3A43 ADAP1 WASHC4
ST7 NOXA1 TTLL4 TAF1B PPIA ZNF84 SCG3 CYP19A1 CLASP2 CDC14B CDC50A TWSG1 INTS12 GSTCD ARHGAP19 RMND5B CCNI HSPE1-MOB4 HSPE1 HSPD1 HDDC2 CD55 CYB561D1 UBC PARP4
HSP90AA1 SPATA9 RHOBTB3 DCLRE1B AP4B1 TMEM181 PTPN11 SDR39U1 ABAT MAST2 CDK12 KMT5C C4orf36 DSTYK PPIC NXT2 COQ10B VAV3 SH3BP4 AMZ2 ZYX DHRS13 STMN3 ZBTB35 ZBTB37
PGBD2 LAMC1 GNB5 PPFIA3 C19orf73 SERINC4 IMMP2L TRIM33 PFKFB3 NT5C2 KDM3A FAM86B1 ANKRD2 PSMD12 CORO2A SIPA1L1 PUS7 SELENOT SEC24B POLL DPCD MAN1C1 KCNC1 GPAT3 ENDOD1
INKA2 CPNE3 ASPH PRDX1 NRL SPAG5 WDR37 RNPEP EHBP1 UPK1A HBQ1 SPATA2L MATN2 NT5DC1 NEBL NSUN4 ELF2 HAGH FAHD1 HGS CRTAP ARL16 TCHHL1 COMMD2 TUBA1C
ARRDC2 USP8 ROCK2 ATR SNAPC5 SLC41A2 SLC2A14 CREM EIF4A2 USF3 RABGAP1L CCDC40 XPC LSM3 AFG3L2 GYG1 RNF187 DMPK ISCA1 GNPNAT1 RNF216 NOD1 KBTBD7 H2AC25 PDE1C
NAP1L1 CA13 ADAR NSG2 CREBZF XPOT SPTLC2 RNF225 TUBB6 MKRN2 REEP5 OSBPL2 DNAJC1 TPT1 KDSR SLC16A6 ITGB3 SLFN11 NFX1 HACD2 WDR6 KCNMA1 WDR11 HEMK2 PITRM1
